Organism: Homo sapiens
Source: Enrichr library BioPlex 2017
Set type: proteins that physically interact with the named protein or belong to its complex
Resource: http://bioplex.hms.harvard.edu/

Genes (55):
PPP3R1 NTM DCLK1 DPYSL3 CNTN1 DCX DPYSL2 HPCAL1 STX1A L1CAM DPYSL5 ATP6V1C1 DCK DNM1 ANK2 EPB41L1 TMEM184A CDH13 SNAP91 ELAVL4 CAMK2A SNCB SNAP25 GNAO1 NCAM1
GNG2 ARL8B ERC2 SYN1 NAPB HPCA SYN2 H1-5 ATP2B3 VSNL1 MAP2 GRIA2 CALB2 CRMP1 ATP4A GNAQ STXBP1 SLC12A5 SYT1 SYP H2BC13 MAPT MAPRE3 DNM1L STX1B
NCALD RAB3A HPCAL4 CAMKV BIN1

Gene set: DGUOK
